Atoh1 (atonal bHLH transcription factor 1) (part 1 of 3)
Mus musculus, TFLink, small- and large-scale evidence

Targets (9111):
1600014C23Rik, 1700001O22Rik, 1700003H04Rik, 1700006A11Rik, 1700012A03Rik, 1700020L13Rik, 1700020N01Rik, 1700025C18Rik, 1700029F12Rik, 1700029H14Rik, 1700056E22Rik, 1700067P10Rik, 1700069L16Rik, 1700113H08Rik, 1700122O11Rik, 1810010H24Rik, 1810062G17Rik, 2010109A12Rik, 2310002L09Rik, 2310022A10Rik, 2310033P09Rik, 2310057M21Rik, 2310061I04Rik, 2700049A03Rik, 2900026A02Rik,
3100002H09Rik, 3110001I22Rik, 3110018I06Rik, 3110070M22Rik, 3830408C21Rik, 4921504E06Rik, 4921524L21Rik, 4930404H24Rik, 4930408O17Rik, 4930444P10Rik, 4930447A16Rik, 4930447C04Rik, 4930455H04Rik, 4930469K13Rik, 4930480E11Rik, 4930503L19Rik, 4930513O06Rik, 4930519P11Rik, 4930523C07Rik, 4930555F03Rik, 4930564D02Rik, 4930583I09Rik, 4930595D18Rik, 4930596D02Rik, 4931422A03Rik,
4933402J07Rik, 4933411G06Rik, 4933415A04Rik, 4933427D06Rik, 4933427D14Rik, 5730522E02Rik, 6030452D12Rik, 6330409D20Rik, 6430548M08Rik, 6430550D23Rik, 8030423J24Rik, 9030612E09Rik, 9130008F23Rik, 9130213A22Rik, 9130230L23Rik, 9230106D20Rik, 9230109A22Rik, 9330161L09Rik, 9430097D07Rik, 9530068E07Rik, 9630041A04Rik, A030005K14Rik, A1cf, A230072I06Rik, A330017A19Rik,
A3galt2, A4galt, A630001G21Rik, A730018C14Rik, A930002H24Rik, A930004D18Rik, A930033H14Rik, AA474408, Aacs, Aak1, Aamdc, Aanat, Aard, Aars1, Aars2, Aarsd1, Aatk, Abat, Abca1, Abca12, Abca13, Abca14, Abca2, Abca4, Abca7,
Abca9, Abcb11, Abcb1b, Abcb5, Abcb6, Abcb8, Abcb9, Abcc1, Abcc10, Abcc12, Abcc3, Abcc4, Abcc8, Abcc9, Abcd3, Abce1, Abcf1, Abcf2, Abcf3, Abcg1, Abcg2, Abcg5, Abcg8, Abhd12b, Abhd16a,
Abhd2, Abhd5, Abhd6, Abhd8, Abi3bp, Abl1, Abl2, Ablim1, Ablim2, Ablim3, Abo, Abr, Abra, Abracl, Abtb1, Abtb2, Abtb3, Acaa1a, Acaa2, Acaca, Acacb, Acad12, Acadm, Acads, Acan,
Acap3, Acat1, Acbd3, Acbd4, Acbd6, Accsl, Acd, Ace, Ace2, Acer1, Acer2, Acer3, Ache, Acin1, Ackr1, Ackr3, Acly, Acot11, Acot13, Acot2, Acot4, Acot7, Acot8, Acox1, Acox3,
Acoxl, Acp1, Acp3, Acp5, Acp6, Acsbg1, Acsf2, Acsf3, Acsl1, Acsl3, Acsl4, Acsl6, Acsm1, Acsm3, Acss1, Acss2, Acss3, Actb, Actbl2, Acte1, Actg1, Actg2, Actl10, Actl11, Actl6a,
Actl6b, Actn1, Actn2, Actn3, Actn4, Actr3, Actr3b, Actrt3, Acvr1, Acvr1b, Acvr1c, Acvr2b, Acvrl1, Acy1, Acyp1, Acyp2, Adam10, Adam11, Adam12, Adam15, Adam17, Adam19, Adam1b, Adam2, Adam22,
Adam28, Adam5, Adamts1, Adamts10, Adamts12, Adamts14, Adamts15, Adamts17, Adamts18, Adamts2, Adamts20, Adamts3, Adamts4, Adamts5, Adamts6, Adamts7, Adamts9, Adamtsl1, Adamtsl2, Adamtsl3, Adamtsl4, Adamtsl5, Adar, Adarb1, Adarb2,
Adat2, Adat3, Adcy1, Adcy2, Adcy5, Adcy7, Adcy8, Adcy9, Adcyap1r1, Add1, Add2, Add3, Adgb, Adgra1, Adgra2, Adgrb1, Adgrb2, Adgrb3, Adgrd1, Adgre5, Adgrf1, Adgrf5, Adgrg1, Adgrg6, Adgrl1,
Adgrl2, Adgrl3, Adgrl4, Adig, Adk, Adm, Adnp, Adnp2, Ado, Adora1, Adora2b, Adpgk, Adprhl1, Adprm, Adra1a, Adra1b, Adra1d, Adra2c, Adrb2, Adrm1, Adss1, Adss2, Aebp2, Afap1, Afap1l1,
Afap1l2, Afdn, Aff1, Aff2, Afg1l, Afg2a, Afg3l1, Afmid, Afp, Aftph, Agap1, Agap2, Agap3, Agbl1, Agbl2, Agbl3, Agbl4, Agbl5, Agfg1, Agk, Agl, Agmo, Ago2, Ago3, Agpat1,
Agpat2, Agpat3, Agpat4, Agps, Agtpbp1, Agtrap, Agxt, Agxt2, Ahctf1, Ahcyl1, Ahcyl2, Ahdc1, Ahi1, Ahnak, AI987944, Aicda, Aida, Aif1, Aif1l, Aifm2, Aig1, Aim2, Aimp2, Airim, Ajap1,
Ajm1, Ak1, Ak2, Ak3, Ak4, Ak5, Ak6, Ak8, Ak9, Akain1, Akap1, Akap12, Akap13, Akap5, Akap6, Akap7, Akap8l, Akap9, Akip1, Akirin2, Akna, Aknad1, Akr1b1, Akr1b10, Akr1b8,
Akr1cl, Akr1d1, Akr7a5, Akt1, Akt1s1, Akt2, Akt3, Alad, Alas1, Alcam, Aldh16a1, Aldh18a1, Aldh1a1, Aldh1a2, Aldh1a3, Aldh1b1, Aldh1l1, Aldh1l2, Aldh3a1, Aldh3a2, Aldh3b2, Aldh4a1, Aldh7a1, Aldh8a1, Aldh9a1,
Aldoa, Aldoart1, Aldob, Alg10, Alg12, Alg14, Alg3, Alg5, Alg8, Alg9, Alk, Alkal2, Alkbh1, Alkbh3, Alkbh5, Alms1, Alox12, Alox5, Aloxe3, Alpk1, Als2, Als2cl, Alyref, Ambra1, Amd1,
Amd2, Amer1, Amer2, Amer3, Amigo2, Amn, Amn1, Amot, Amotl1, Amotl2, Ampd2, Ampd3, Amph, Amtn, Amz1, Amz2, Anapc1, Anapc10, Anapc11, Anapc13, Anapc16, Anapc4, Anapc5, Angel1, Angel2,
Angpt1, Angptl2, Angptl4, Angptl6, Angptl7, Ank, Ank1, Ank2, Ank3, Ankdd1a, Ankef1, Ankfn1, Ankhd1, Ankib1, Ankle2, Ankmy1, Ankmy2, Ankrd1, Ankrd10, Ankrd11, Ankrd12, Ankrd13b, Ankrd13d, Ankrd16, Ankrd22,
Ankrd23, Ankrd24, Ankrd28, Ankrd33, Ankrd33b, Ankrd34a, Ankrd39, Ankrd40, Ankrd40cl, Ankrd44, Ankrd46, Ankrd48, Ankrd50, Ankrd53, Ankrd55, Ankrd6, Ankrd68, Anks1, Anks1b, Anks3, Anks6, Ankzf1, Ano1, Ano10, Ano2,
Ano3, Ano4, Ano6, Anp32a, Anp32b, Anp32e, Antxr1, Antxr2, Anxa1, Anxa11, Anxa2, Anxa4, Anxa5, Anxa6, Anxa7, Aoah, Aoc1, Aoc1l1, Aoc1l2, Aopep, Ap1ar, Ap1b1, Ap1g1, Ap1g2, Ap1m1,
Ap1m2, Ap1s1, Ap1s3, Ap2a1, Ap2a2, Ap2b1, Ap2m1, Ap3b1, Ap3m1, Ap3s1, Ap4b1, Ap4e1, Ap5b1, Apaf1, Apba1, Apba2, Apbb1, Apbb1ip, Apbb2, Apc, Apcdd1, Apcs, Apeh, Aph1a, Api5,
Aplf, Apln, Aplnr, Aplp1, Apmap, Apoa5, Apobec2, Apol7a, Apol8, Apoo, App, Appl2, Aqp3, Aqp4, Aqp6, Aqp9, Arap1, Arap2, Arap3, Arc, Arel1, Arf1, Arf6, Arfgap1, Arfgef1,
Arfgef3, Arfip1, Arfrp1, Arhgap1, Arhgap11a, Arhgap12, Arhgap15, Arhgap17, Arhgap18, Arhgap19, Arhgap21, Arhgap22, Arhgap23, Arhgap24, Arhgap26, Arhgap27, Arhgap28, Arhgap29, Arhgap31, Arhgap32, Arhgap35, Arhgap40, Arhgap6, Arhgap8, Arhgdig,
Arhgef1, Arhgef10, Arhgef10l, Arhgef11, Arhgef12, Arhgef16, Arhgef18, Arhgef19, Arhgef2, Arhgef26, Arhgef28, Arhgef3, Arhgef37, Arhgef38, Arhgef4, Arhgef40, Arhgef7, Arhgef9, Arid1a, Arid1b, Arid2, Arid3a, Arid3b, Arid4a, Arid4b,
Arid5a, Arid5b, Arih2, Ark2c, Ark2n, Arl1, Arl10, Arl13b, Arl14ep, Arl15, Arl16, Arl2, Arl2bp, Arl3, Arl4a, Arl4c, Arl6, Arl6ip5, Arl8a, Arl8b, Armc1, Armc2, Armc3, Armc5, Armc6,
Armc8, Armh3, Arnt, Arnt2, Arpc1a, Arpc3, Arpc4, Arpc5l, Arpp19, Arpp21, Arrb2, Arrdc1, Arrdc3, Arrdc4, Arrdc5, Arsb, Arsg, Arsi, Arsj, Art1, Art3, Artn, Arv1, Arvcf, As3mt,
Asah1, Asap1, Asb1, Asb14, Asb15, Asb2, Asb5, Asb9, Ascc1, Ascc2, Ascc3, Ascl4, Asf1a, Asgr1, Ash1l, Asic1, Asic2, Asic4, Asic5, Asnsd1, Aspa, Aspdh, Aspg, Asph, Asprv1,
Aspscr1, Ass1, Astn1, Astn2, Asxl1, Asxl2, Asxl3, Atad1, Atad2b, Atad3a, Atad5, Atf2, Atf4, Atf6, Atf7, Atf7ip, Atg10, Atg12, Atg16l2, Atg3, Atg4a-ps, Atg4b, Atg4c, Atg5, Atg7,
Atg9a, Atg9b, Atic, Atl2, Atl3, Atoh1, Atoh7, Atoh8, Atosa, Atosb, Atp10a, Atp10b, Atp10d, Atp12a, Atp13a1, Atp13a3, Atp13a4, Atp13a5, Atp1a1, Atp1a2, Atp1b1, Atp1b2, Atp1b3, Atp2a3, Atp2b1,
Atp2b2, Atp2b3, Atp2b4, Atp2c2, Atp5f1d, Atp5mc3, Atp5mj, Atp5pb, Atp5pd, Atp5pf, Atp5po, Atp6ap1l, Atp6ap2, Atp6v0a1, Atp6v0a4, Atp6v0b, Atp6v0c, Atp6v0d1, Atp6v0e, Atp6v1a, Atp6v1b2, Atp6v1c1, Atp6v1e2, Atp6v1g2, Atp6v1g3,
Atp6v1h, Atp7a, Atp7b, Atp8a1, Atp8a2, Atp8b1, Atp8b4, Atp9a, Atpaf1, Atpaf2, Atpsckmt, Atraid, Atrnl1, Atrx, Atxn1, Atxn10, Atxn2, Atxn2l, Atxn7l1, Atxn7l2, Atxn7l3, Atxn7l3b, AU040320, Aup1, Aurka,
Aurkaip1, Auts2, Aven, Avpi1, Avpr1a, AW554918, Axin2, AY074887, Aym1, Azi2, Azin1, Azin2, B2m, B3galnt2, B3galt2, B3galt5, B3gat1, B3glct, B3gnt2, B3gnt5, B3gnt7, B3gnt9, B430305J03Rik, B4galnt4, B4galt1,
B4galt3, B4galt5, B4galt6, B4galt7, B4gat1, Baalc, Babam2, Bace1, Bace2, Bach2, Bad, Bag2, Bag3, Bag5, Bag6, Bahcc1, Baiap2, Baiap2l1, Baiap2l2, Bambi, Bank1, Banp, Bap1, Bard1, Barhl1,
Barhl2, Barx1, Barx2, Basp1, Batf, Batf2, Baz1b, Baz2b, Bbc3, Bbox1, Bbs10, Bbs7, Bbs9, Bbx, BC024139, BC025920, BC029722, BC034090, BC049762, Bcan, Bcap31, Bcar1, Bcar3, Bcas1, Bcas2,
Bcas3, Bcat1, Bcat2, Bcdin3d, Bche, Bckdha, Bckdhb, Bckdk, Bcl10, Bcl11a, Bcl11b, Bcl2, Bcl2l1, Bcl2l11, Bcl2l13, Bcl2l14, Bcl2l15, Bcl3, Bcl6, Bcl7a, Bcl7c, Bcl9, Bclaf1, Bco1, Bcor,
Bcorl1, Bcr, Bcs1l, Bdh1, Bdkrb2, Begain, Bend3, Bend5, Best1, Best2, Best3, Bet1, Bet1l, Bex1, Bex6, Bfar, Bfsp1, Bfsp2, Bgn, Bhlha15, Bhlha9, Bhlhe22, Bhlhe40, Bhlhe41, Bhmt,
Bicc1, Bicd1, Bicdl1, Bicdl2, Bid, Bin1, Birc2, Birc5, Birc6, Blcap, Blmh, Blnk, Bloc1s1, Bloc1s4, Bloc1s5, Bltp3a, Bltp3b, Blvra, Bmal1, Bmal2, Bmerb1, Bmf, Bmp1, Bmp3, Bmp5,
Bmp6, Bmp7, Bmp8a, Bmper, Bmpr1b, Bms1, Bnc2, Bnip2, Bnip3l, Bnip5, Boc, Bod1, Bod1l, Boll, Bop1, Bora, Borcs5, Borcs6, Bphl, Bpi, Bpifa1, Bpifb4, Bpifb5, Bpifb6, Bpnt2,
Brca1, Brca2, Brd10, Brd2, Brd3, Brd4, Brd7, Bri3, Bri3bp, Bricd5, Brinp1, Brinp2, Brinp3, Brk1, Brme1, Brms1, Brms1l, Brox, Brpf1, Brpf3, Brs3, Brsk1, Brsk2, Brwd1, Bscl2,
Bsdc1, Bsg, Bsn, Bspry, Btaf1, Btbd1, Btbd10, Btbd17, Btbd19, Btbd3, Btbd8, Btbd9, Btc, Btd, Btf3, Btg1, Btg2, Btg4, Btn1a1, Btrc, Bzw1, Bzw2, C130073F10Rik, C1galt1, C1qa,
C1ql2, C1ql3, C1qtnf1, C1qtnf2, C1s1, C2, C2cd2, C2cd2l, C2cd3, C2cd4c, C3, C730034F03Rik, Ca10, Ca12, Ca13, Ca2, Ca4, Ca5a, Caap1, Cab39, Cabcoco1, Cabin1, Cables1, Cables2, Cabp1,
Cabp7, Cabyr, Cachd1, Cacna1a, Cacna1b, Cacna1c, Cacna1d, Cacna1e, Cacna1g, Cacna1i, Cacna1s, Cacna2d1, Cacna2d2, Cacna2d3, Cacna2d4, Cacnb2, Cacnb3, Cacnb4, Cacng2, Cacng3, Cacng4, Cacng5, Cacng6, Cacng7, Cactin,
Cacul1, Cadm1, Cadm2, Cadm3, Cadps, Cadps2, Calb2, Calcoco1, Cald1, Calhm2, Calhm4, Calm1, Calm2, Calm3, Calml4, Caln1, Calr, Calr3, Calr4, Camk1d, Camk1g, Camk2a, Camk2b, Camk2d, Camk2g,
Camk2n1, Camk4, Camkk1, Camkk2, Camkmt, Camkv, Camsap3, Camta1, Camta2, Cand1, Cand2, Cant1, Canx, Cap1, Cap2, Capn1, Capn11, Capn15, Capn2, Capn3, Capn5, Capn7, Capn8, Capn9, Capns1,
Caprin1, Caprin2, Caps2, Capza1, Capzb, Card10, Card11, Card9, Carf, Carhsp1, Carinh, Carm1, Carmil1, Carmil2, Carnmt1, Casd1, Cask, Caskin2, Casp12, Casp14, Casp16, Casp2, Casp3, Casp9, Casq2,
Castor1, Castor2, Casz1, Catsper2, Catsper3, Cav2, Cav3, Cavin1, Cavin2, Cavin3, Cbfa2t2, Cbfa2t3, Cbfb, Cblb, Cbln1, Cbln3, Cbr3, Cbx2, Cbx4, Cbx5, Cbx6, Cbx7, Cbx8, Cby1, Cc2d1a,
Cc2d2a, Ccbe1, Ccdc102a, Ccdc112, Ccdc12, Ccdc120, Ccdc121, Ccdc124, Ccdc126, Ccdc13, Ccdc134, Ccdc136, Ccdc137, Ccdc14, Ccdc141, Ccdc146, Ccdc148, Ccdc149, Ccdc15, Ccdc150, Ccdc157, Ccdc158, Ccdc162, Ccdc167, Ccdc17,
Ccdc171, Ccdc172, Ccdc174, Ccdc175, Ccdc178, Ccdc181, Ccdc182, Ccdc186, Ccdc187, Ccdc188, Ccdc191, Ccdc192, Ccdc202, Ccdc25, Ccdc28b, Ccdc3, Ccdc30, Ccdc32, Ccdc33, Ccdc34, Ccdc40, Ccdc42, Ccdc47, Ccdc50, Ccdc51,
Ccdc57, Ccdc6, Ccdc62, Ccdc69, Ccdc71, Ccdc71l, Ccdc77, Ccdc8, Ccdc85c, Ccdc88b, Ccdc88c, Ccdc9, Ccdc90b, Ccdc91, Ccdc92, Ccdc93, Ccdc9b, Cckar, Ccl1, Ccl2, Ccl25, Ccl26, Ccm2, Ccm2l, Ccn2,
Ccn4, Ccn5, Ccn6, Ccna1, Ccnb1, Ccnd1, Ccnd2, Ccnd3, Ccne1, Ccne2, Ccng1, Ccng2, Ccnh, Ccni, Ccnj, Ccnjl, Ccnk, Ccnl1, Ccnl2, Ccno, Ccnt2, Ccp110, Ccpg1, Ccr7, Ccr9,
Ccsap, Ccser1, Ccser2, Cct5, Cct6b, Cct7, Cct8, Ccz1, Cd101, Cd109, Cd164l2, Cd180, Cd1d2, Cd2, Cd200l1, Cd244a, Cd247, Cd248, Cd24a, Cd276, Cd2ap, Cd33, Cd34, Cd37, Cd3g,
Cd40, Cd44, Cd47, Cd48, Cd5, Cd55, Cd55b, Cd6, Cd63, Cd81, Cd82, Cd83, Cd9, Cd99l2, Cdan1, Cdc123, Cdc14a, Cdc14b, Cdc16, Cdc20b, Cdc25a, Cdc25b, Cdc34, Cdc34b, Cdc37l1,
Cdc40, Cdc42bpa, Cdc42bpb, Cdc42bpg, Cdc42ep1, Cdc42ep4, Cdc42ep5, Cdc42se1, Cdc5l, Cdc6, Cdc7, Cdc73, Cdca2, Cdca4, Cdca7, Cdcp1, Cdcp2, Cdh1, Cdh10, Cdh11, Cdh13, Cdh17, Cdh18, Cdh19, Cdh20,
Cdh22, Cdh23, Cdh26, Cdh4, Cdh5, Cdh6, Cdh7, Cdh8, Cdh9, Cdhr1, Cdhr2, Cdhr3, Cdhr5, Cdin1, Cdip1, Cdk1, Cdk11b, Cdk12, Cdk14, Cdk15, Cdk16, Cdk17, Cdk18, Cdk19, Cdk2,
Cdk20, Cdk2ap1, Cdk2ap2, Cdk4, Cdk5rap2, Cdk5rap3, Cdk6, Cdk8, Cdk9, Cdkal1, Cdkl1, Cdkl3, Cdkl4, Cdkn1c, Cdkn2aip, Cdkn2c, Cdkn2d, Cdon, Cdpf1, Cds1, Cdx1, Cdx4, Cdyl, Cdyl2, Ceacam5,
Cebpb, Cebpd, Cecr2, Cela1, Celf1, Celf2, Celf3, Celf4, Celsr1, Celsr2, Celsr3, Cemip, Cemip2, Cenatac, Cenpa, Cenpe, Cenpf, Cenpl, Cenpp, Cenpt, Cenpv, Cep112, Cep120, Cep128, Cep131,
Cep135, Cep162, Cep164, Cep170, Cep170b, Cep19, Cep250, Cep350, Cep41, Cep55, Cep57, Cep57l1, Cep68, Cep70, Cep72, Cep76, Cep83, Cep85l, Cep89, Cep95, Cep97, Cept1, Cerk, Cerkl, Cers3,
Cers4, Cers5, Ces1a, Ces1f, Ces2a, Ces2e, Ces2g, Ces4a, Ces5a, Cetn2, Cetn3, Cfap126, Cfap144, Cfap161, Cfap20, Cfap20dc, Cfap221, Cfap251, Cfap299, Cfap44, Cfap52, Cfap54, Cfap57, Cfap58, Cfap61,
Cfap69, Cfap77, Cfap97d1, Cfap97d2, Cfb, Cfdp1, Cftr, Cggbp1, Cgn, Cgnl1, Cgref1, Cgrrf1, Ch25h, Chac2, Chaf1b, Chchd1, Chchd3, Chchd5, Chchd6, Chchd7, Chd1, Chd2, Chd3, Chd4, Chd6,
Chd7, Chd8, Chd9, Chdh, Chek1, Chfr, Chgb, Chia1, Chid1, Chil4, Chit1, Chkb, Chl1, Chmp1a, Chmp3, Chmp4c, Chmp6, Chmp7, Chn1, Chn2, Chodl, Chordc1, Chpf, Chrac1, Chrd,
Chrdl2, Chrm1, Chrm2, Chrm3, Chrna1, Chrna4, Chrna5, Chrna7, Chrnb4, Chst1, Chst11, Chst13, Chst14, Chst15, Chst2, Chst3, Chst4, Chst8, Chst9, Chsy1, Chsy3, Chtop, Ciao1, Ciapin1, Cib1,
Cib4, Cibar1, Cic, Cidea, Ciita, Cilk1, Cilp, Cimap1c, Cimap1d, Cimip5, Cinp, Cip2a, Cipc, Cirbp, Ciroz, Cisd1, Cish, Cit, Cited1, Cited2, Ciz1, CK137956, Ckap5, Cklf, Ckmt1,
Clasp2, Clasrp, Clca1, Clcf1, Clcn2, Clcn3, Clcn5, Clcn6, Clcn7, Cldn1, Cldn13, Cldn14, Cldn15, Cldn17, Cldn2, Cldn23, Cldn4, Cldn7, Clec10a, Clec14a, Clec16a, Clec2h, Clec3b, Clec4a1, Clec4d,
Clec7a, Clic1, Clic4, Clic5, Clic6, Clip1, Clip2, Clip3, Clip4, Clk1, Clk2, Clk3, Clmn, Clmp, Cln6, Clnk, Clns1a, Clock, Clpb, Clps, Clptm1l, Clrn1, Clrn3, Clstn1, Clstn2,
Cltc, Cltrn, Clu, Cluh, Clvs1, Clxn, Clybl, Cmip, Cmklr1, Cmklr2, Cmpk1, Cmpk2, Cmtm1, Cmtm2a, Cmtm7, Cmtm8, Cmtr1, Cmtr2, Cmya5, CN725425, Cnbp, Cngb1, Cnih3, Cnksr2, Cnksr3,
Cnmd, Cnn2, Cnn3, Cnnm1, Cnnm2, Cnnm3, Cnnm4, Cnot10, Cnot11, Cnot12, Cnot2, Cnot4, Cnot6, Cnot7, Cnp, Cnppd1, Cnpy1, Cnr1, Cnr2, Cnrip1, Cnst, Cntf, Cntln, Cntn1, Cntn2,
Cntn3, Cntn4, Cntn5, Cntn6, Cntnap1, Cntnap2, Cntnap4, Cntnap5a, Cntnap5b, Cntnap5c, Cntrob, Coa8, Cobl, Cobll1, Cog1, Cog2, Cog5, Cog6, Cog7, Col11a1, Col12a1, Col13a1, Col14a1, Col15a1, Col16a1,
Col17a1, Col18a1, Col19a1, Col1a2, Col20a1, Col22a1, Col23a1, Col25a1, Col27a1, Col2a1, Col4a1, Col4a2, Col4a3, Col4a4, Col4a6, Col5a1, Col5a2, Col6a1, Col6a3, Col6a4, Col6a5, Col6a6, Col9a1, Col9a3, Colec11,
Colgalt2, Commd1, Commd10, Commd5, Commd7, Comt, Comtd1, Cop1, Copa, Copb1, Copb2, Cope, Copg1, Copg2, Coprs, Cops2, Cops3, Cops7a, Cops8, Copz1, Copz2, Coq10a, Coq10b, Coq2, Coq8a,
Coq8b, Corin, Coro1a, Coro1b, Coro1c, Coro2b, Coro6, Cox10, Cox15, Cox17, Cox19, Cox20, Cox4i1, Cox6c, Cox7a2l, Cox7b2, Cox7c, Cox8c, Coxfa4, Cpa1, Cpa5, Cpa6, Cpap, Cpd, Cpeb1,
Cpeb2, Cpeb3, Cped1, Cplane2, Cplx2, Cplx3, Cplx4, Cpm, Cpne1, Cpne4, Cpne9, Cpox, Cpped1, Cpxm2, Cpz, Crabp1, Cracd, Cracdl, Cracr2a, Cracr2b, Cradd, Crat, Crb1, Crb2, Crb3,
Crbn, Crcp, Creb1, Creb3, Creb3l1, Creb3l2, Creb5, Crebl2, Crebrf, Crebzf, Creld1, Creld2, Crh, Crhbp, Crhr1, Crim1, Crip1, Crip2, Cripto, Crisp4, Crispld1, Crispld2, Crk, Crkl, Crlf1,
Crlf2, Crmp1, Crocc2, Crot, Crppa, Crtac1, Crtc1, Crtc2, Crtc3, Cry1, Cry2, Cryab, Cryba4, Crybb1, Crybb2, Crybg2, Crybg3, Crygs, Cryl1, Cryzl1, Cryzl2, Cs, Cse1l, Csf1, Csf2rb2,
Csgalnact1, Csk, Csl, Csmd1, Csmd2, Csmd3, Csn1s1, Csn1s2a, Csnk1a1, Csnk1d, Csnk1g2, Cspg4, Cspg4b, Cspg5, Cspp1, Csrnp1, Csrnp2, Csrnp3, Csrp1, Csrp2, Csrp3, Cstad, Cstl1, Ctbp1, Ctbp2,
Ctdp1, Ctdsp1, Ctdsp2, Ctdspl, Ctdspl2, Ctf1, Cthrc1, Ctif, Ctnna1, Ctnna2, Ctnna3, Ctnnal1, Ctnnb1, Ctnnbip1, Ctnnbl1, Ctnnd1, Ctnnd2, Ctns, Ctsd, Ctsh, Ctsk, Ctsz, Cttn, Cttnbp2, Cttnbp2nl,
Ctu1, Ctu2, Ctxn3, Cuedc1, Cuedc2, Cul1, Cul2, Cul4b, Cul5, Cutc, Cux1, Cux2, Cwc22, Cwc25, Cwc27, Cx3cl1, Cxadr, Cxcl11, Cxcl12, Cxcl14, Cxcl9, Cxcr4, Cxcr5, Cxxc4, Cxxc5,
Cyb561, Cyb561d1, Cyb5b, Cyb5d2, Cyb5r4, Cybrd1, Cycs, Cyfip1, Cyfip2, Cyhr1, Cyld, Cyp19a1, Cyp1b1, Cyp26b1, Cyp27a1, Cyp2j13, Cyp2r1, Cyp39a1, Cyp3a11, Cyp46a1, Cyp4f39, Cyp51, Cyp7b1, Cyren, Cyria,
Cyrib, Cys1, Cystm1, Cyth1, Cyth2, Cyth4, Cytip, Cyyr1, D030025P21Rik, D17H6S53E, D1Pas1, D3Ertd751e, D430041D05Rik, D630045J12Rik, D7Ertd443e, D930048N14Rik, Daam1, Dab1, Dab2, Dab2ip, Dach1, Dach2, Dact1, Dact2, Dact3,
Dag1, Dagla, Daglb, Dand5, Dao, Dap, Dap3, Dapk1, Dapk2, Dapk3, Dapl1, Dars1, Dars2, Dazap1, Dazl, Dbf4, Dbi, Dbil5, Dbn1, Dbndd2, Dbnl, Dbp, Dbt, Dbx1, Dcaf10,
Dcaf13, Dcaf15, Dcaf4, Dcaf6, Dcaf7, Dcakd, Dcbld1, Dcbld2, Dcc, Dcdc2a, Dcdc2b, Dcdc2c, Dchs1, Dclk1, Dclk2, Dclk3, Dclre1a, Dclre1b, Dcn, Dcp2, Dcpp3, Dcps, Dcstamp, Dct, Dctd,
Dctn1, Dctn2, Dctn6, Dctpp1, Dcun1d3, Dcun1d4, Dcx, Ddah1, Ddah2, Ddc, Ddhd1, Ddit3, Ddit4, Ddit4l, Ddr1, Ddr2, Ddrgk1, Ddx10, Ddx11, Ddx20, Ddx21, Ddx31, Ddx39a, Ddx39b, Ddx41,
Ddx42, Ddx47, Ddx54, Ddx59, Ddx6, Ddx60, Decr2, Dedd, Dedd2, Def6, Defb1, Defb28, Defb30, Defb42, Degs1l, Degs2, Dennd10, Dennd11, Dennd1a, Dennd1b, Dennd2a, Dennd2b, Dennd2d, Dennd3, Dennd4b,
Dennd4c, Dennd5a, Dennd6b, Denr, Depdc1b, Depdc5, Depp1, Deptor, Derl1, Des, Desi1, Desi2, Det1, Deup1, Dexi, Dffa, Dgat2, Dgcr2, Dgcr6, Dgka, Dgkb, Dgkd, Dgkg, Dgkh, Dgki,
Dgkq, Dgkz, Dglucy, Dguok, Dhcr7, Dhdds, Dhodh, Dhrs1, Dhrs11, Dhrs2, Dhrs3, Dhrs7, Dhrs7c, Dhrs9, Dhtkd1, Dhx15, Dhx32, Dhx35, Dhx37, Dhx40, Dhx8, Diaph1, Diaph2, Diaph3, Dicer1,
Dido1, Dio2, Dio3, Dipk1a, Dipk2a, Diras2, Dis3l, Disc1, Disp1, Disp2, Disp3, Dixdc1, Dkk2, Dkk3, Dlc1, Dld, Dlec1, Dleu7, Dlg1, Dlg2, Dlg3, Dlg4, Dlgap1, Dlgap2, Dlgap3,
Dlgap4, Dlk1, Dll1, Dll3, Dll4, Dlx3, Dmac1, Dmd, Dmpk, Dmrta1, Dmrtb1, Dmtf1, Dmwd, Dmxl2, Dnaaf1, Dnaaf11, Dnaaf5, Dnah10, Dnah11, Dnah14, Dnah2, Dnah5, Dnah6, Dnah8, Dnah9,
Dnai1, Dnai4, Dnaja1, Dnaja3, Dnaja4, Dnajb1, Dnajb11, Dnajb12, Dnajb14, Dnajb2, Dnajb3, Dnajb4, Dnajb5, Dnajb6, Dnajc1, Dnajc10, Dnajc11, Dnajc13, Dnajc14, Dnajc15, Dnajc16, Dnajc19, Dnajc2, Dnajc22, Dnajc4,
Dnajc5, Dnajc5b, Dnajc6, Dnajc7, Dnal4, Dnali1, Dner, Dnhd1, Dnlz, Dnm1, Dnm1l, Dnm2, Dnm3, Dnmt3a, Dntt, Doc2a, Dock1, Dock10, Dock11, Dock3, Dock4, Dock5, Dock6, Dock7, Dock8,
Dock9, Dohh, Dok4, Dok5, Dok7, Dolk, Dolpp1, Dop1a, Dop1b, Dpep2, Dpf1, Dpf3, Dph6, Dpm1, Dpp6, Dpp8, Dpp9, Dpt, Dpy19l1, Dpy19l3, Dpy19l4, Dpyd, Dpys, Dpysl2, Dpysl3,
Dpysl4, Dpysl5, Dr1, Dram2, Drap1, Draxin, Drc10, Drc11, Drc11l, Drc5, Drc8, Drd1, Drd3, Dsc2, Dsc3, Dscam, Dscaml1, Dsel, Dsg2, Dsn1, Dsp, Dst, Dstn, Dstyk, Dtd1,
Dtl, Dtna, Dtnb, Dtnbp1, Dtwd1, Dtwd2, Dtx1, Dtx2, Dtymk, Duox2, Dus3l, Dusp1, Dusp10, Dusp14, Dusp15, Dusp18, Dusp22, Dusp26, Dusp28, Dusp3, Dusp4, Dusp5, Dusp6, Dusp7, Dux,
Duxf3, Duxf4, Dvl3, Dym, Dync1i1, Dync1i2, Dync2h1, Dync2i1, Dynll1, Dynll2, Dynlrb1, Dynlt4, Dyrk1a, Dyrk1b, Dyrk2, Dyrk4, Dysf, Dytn, Dzip3, E030030I06Rik, E130114P18Rik, E130208F15Rik, E2f1, E2f2, E2f3,
E2f7, E4f1, Eaf2, Ebag9, Ebf1, Ebf2, Ebf3, Ebf4, Ebpl, Ece1, Ece2, Echs1, Eci2, Eci3, Ecpas, Ecrg4, Ect2, Eda, Eda2r, Edar, Edc3, Edc4, Edem2, Edem3, Edf1,
Edil3, Edn2, Edn3, Eea1, Eed, Eef1a2, Eef1akmt3, Eef1akmt4, Eef1b2, Eef2k, Eef2kmt, Eefsec, Eeig1, Eepd1, Efcab11, Efcab3, Efcab5, Efcab6, Efhd2, Efl1, Efna1, Efna2, Efna4, Efna5, Efnb1,
Efnb2, Efr3b, Efs, Egf, Egfem1, Egfl7, Egflam, Egfr, Egln1, Egln2, Egln3, Egr1, Egr2, Egr4, Ehd1, Ehd3, Ehhadh, Ehmt2, Ei24, Eid1, Eid2b, Eif1ad14, Eif1ax, Eif2ak1, Eif2b3,
Eif2b4, Eif2d, Eif2s3x, Eif3b, Eif3g, Eif3h, Eif3i, Eif3j1, Eif4a1, Eif4b, Eif4e, Eif4e2, Eif4e3, Eif4ebp1, Eif4ebp3, Eif4enif1, Eif4g1, Eif4g2, Eif4g3, Eif4h, Eif5, Eif5a, Eif5b, Eipr1, Elapor1,
Elapor2, Elavl2, Elavl3, Elavl4, Elf1, Elf2, Elf3, Elfn1, Elfn2, Elk3, Elk4, Ell, Ell2, Ell3, Elmo1, Elmo2, Elmod2, Elmod3, Eln, Elof1, Elovl1, Elovl7, Elp3, Elp4, Elp5,
Elp6, Emc3, Emc6, Emc7, Emc8, Emcn, Emg1, Emid1, Emilin1, Emilin2, Eml1, Eml2, Eml3, Eml4, Eml6, Emp1, Emp2, Emsy, En1, En2, Enah, Enc1, Endod1, Endov, Engase,
Enho, Enkd1, Eno1, Eno2, Eno4, Enoph1, Enox1, Enox2, Enpp1, Enthd1, Entpd1, Entpd2, Entpd3, Entpd6, Entpd8, Entr1, Entrep1, Entrep2, Eny2, Eogt, Eomes, Ep300, Ep400, Epb41, Epb41l1,
Epb41l2, Epb41l3, Epb41l4a, Epb41l4b, Epb41l5, Epb42, Epc2, Epcam, Epg5, Epha2, Epha3, Epha4, Epha5, Epha6, Epha7, Epha8, Ephb1, Ephb2, Ephb3, Ephb4, Ephx2, Epm2a, Epn1, Epn2, Epn3,
Epo, Eps15, Eps8, Eps8l2, Eps8l3, Epsti1, Epyc, Erap1, Erbb3, Erbb4, Erbin, Erc1, Erc2, Ercc1, Ercc3, Ercc4, Ercc6l2, Ercc8, Erfe, Erg, Erg28, Ergic1, Ergic3, Eri1, Eri2,
Eri3, Erich5, Erlin1, Erlin2, Erln, Ermard, Ermardl1, Ermardl2, Ero1a, Ero1b, Erp27, Erp44, Esd, Esf1, Espn, Espnl, Esr1, Esr2, Esrp1, Esrp2, Esrrb, Esrrg, Esyt1, Esyt3, Etf1,
Etfbkmt, Etfdh, Ethe1, Etl4, Etnk1, Etnk2, Etnppl, Ets1, Ets2, Etv1, Etv3, Etv5, Etv6, Eva1b, Eva1c, Evc2, Evi5, Evl, Evpl, Ewsr1, Exo1, Exoc1, Exoc2, Exoc3l, Exoc4,
Exog, Exosc10, Exosc3, Exosc7, Exosc8, Exosc9, Exph5, Ext1, Ext2, Extl1, Extl3, Eya1, Eya2, Eya3, Eya4, Ezh1, Ezh2, Ezr, F11, F13a1, F3, F7, F830045P16Rik, Fa2h, Faap20,
Faap24, Fabp2, Fabp5, Fads1, Fads2, Fads6, Faf1, Faf2, Fah, Fahd2a, Faim, Fam107b, Fam110a, Fam110b, Fam111a, Fam114a1, Fam117a, Fam117b, Fam120b, Fam13c, Fam161a, Fam162b, Fam163b, Fam167a, Fam168a,
Fam168b, Fam169b, Fam171a1, Fam171a2, Fam171b, Fam174a, Fam174b, Fam178b, Fam184a, Fam184b, Fam185a, Fam187b, Fam193a, Fam20a, Fam20c, Fam216a, Fam217b, Fam219a, Fam220a, Fam221a, Fam221b, Fam222a, Fam222b, Fam227a, Fam227b,
Fam228b, Fam229b, Fam234a, Fam3c, Fam3d, Fam43a, Fam43b, Fam50b, Fam53a, Fam53b, Fam53c, Fam76b, Fam78a, Fam78b, Fam81a, Fam8a1, Fam90a1a, Fam91a1, Fam98a, Fancc, Fancd2os, Fance, Fancf, Fank1, Far1,
Farp1, Fars2, Fasn, Fastk, Fastkd1, Fastkd2, Fastkd5, Fat1, Fat2, Fat3, Fat4, Fau, Fbf1, Fbh1, Fblim1, Fbln1, Fbln2, Fbp2, Fbrsl1, Fbxl12, Fbxl13, Fbxl16, Fbxl17, Fbxl19, Fbxl20,
Fbxl22, Fbxl3, Fbxl7, Fbxo10, Fbxo16, Fbxo17, Fbxo2, Fbxo21, Fbxo22, Fbxo25, Fbxo28, Fbxo30, Fbxo31, Fbxo32, Fbxo33, Fbxo34, Fbxo36, Fbxo4, Fbxo41, Fbxo42, Fbxo43, Fbxo44, Fbxo5, Fbxo6, Fbxo7,
Fbxo8, Fbxw10, Fbxw2, Fbxw4, Fbxw7, Fbxw8, Fcer1g, Fcer2a, Fcf1, Fcgbp, Fcgr2b, Fcho1, Fcho2, Fchsd2, Fcnb, Fcrl1, Fcrl5, Fcsk, Fdft1, Fdps, Fdx1, Fdx2, Fech, Fem1b, Fem1c,
Fer, Fer1l6, Fermt1, Fermt2, Fetub, Fev, Fez1, Fez2, Ffar2, Fgd1, Fgd2, Fgd3, Fgd4, Fgd5, Fgd6, Fgf1, Fgf11, Fgf12, Fgf13, Fgf14, Fgf18, Fgf2, Fgf20, Fgf5, Fgf7,
Fgf9, Fgfbp3, Fgfr1, Fgfr1op2, Fgfr2, Fgfr3, Fgfr4, Fgfrl1, Fgg, Fggy, Fgl1, Fgr, Fhad1, Fhdc1, Fhip1b, Fhip2a, Fhip2b, Fhit, Fhl2, Fhl3, Fhl4, Fhod3, Fig4, Fign, Fignl1,
Filip1l, Fitm1, Fkbp2, Fkbp3, Fkbp4, Fkbp5, Fkbp8, Flacc1, Fli1, Flii, Flnb, Flnc, Flot1, Flrt2, Flrt3, Flt1, Flvcr1, Flvcr2, Fmc1, Fmn1, Fmn2, Fmnl1, Fmnl2, Fmnl3, Fmo1,
Fmo2, Fmod, Fn3krp, Fnbp1, Fnbp1l, Fndc3a, Fndc3b, Fndc3c1, Fndc5, Fndc8, Fnip2, Fntb, Focad, Fos, Fosl2, Foxa1, Foxa3, Foxb1, Foxi1, Foxj1, Foxj3, Foxk1, Foxm1, Foxn2, Foxn3,
Foxn4, Foxo1, Foxo3, Foxo6, Foxp1, Foxp2, Foxp4, Foxq1, Foxred2, Fpgs, Fra10ac1, Fras1, Frat2, Frem1, Frem2, Frg2f1, Frmd3, Frmd4a, Frmd4b, Frmd5, Frmpd1, Frmpd3, Frmpd4, Frrs1l, Frs2,
Frs3, Fry, Fryl, Fscb, Fscn1, Fsip1, Fsip2, Fstl1, Fstl4, Fstl5, Ftdc1, Ftmt, Fto, Ftsj1, Fubp1, Fuom, Furin, Fus, Fut1, Fut10, Fut4, Fut7, Fut8, Fut9, Fxr1,
Fxyd5, Fxyd6, Fyb1, Fyb2, Fyn, Fyttd1, Fzd1, Fzd10, Fzd2, Fzd3, Fzd5, Fzd7, Fzd8, Fzr1, G3bp1, G3bp2, G430095P16Rik, Gab1, Gabarap, Gabarapl2, Gabbr1, Gabbr2, Gabpb2, Gabra1, Gabra2,
Gabra4, Gabra6, Gabrb1, Gabrb2, Gabrd, Gabrg3, Gabrr2, Gad1, Gad2, Gadd45b, Gadd45g, Gadl1, Gak, Gal, Gal3st1, Galc, Gale, Galk1, Galk2, Galm, Galnt1, Galnt10, Galnt13, Galnt14, Galnt15,
Galnt16, Galnt17, Galnt18, Galnt2, Galnt4, Galnt5, Galnt6, Galnt7, Galnt9, Galntl5, Galntl6, Galp, Galr1, Galr2, Gamt, Gap43, Gapdh, Gapdhs, Gapvd1, Gar1, Garin3, Garnl3, Garre1, Gars1, Gas1
